Organism: Homo sapiens
Source: TFLink, small- and large-scale evidence

Targets (2772):
AAAS, AAMDC, ABCA4, ABCB1, ABCB9, ABCC4, ABCE1, ABCF2, ABHD12, ABHD14A-ACY1, ABHD14B, ABHD18, ABHD2, ABHD8, ABI1, ABI2, ABLIM2, ABT1, ACBD3, ACBD4, ACHE, ACIN1, ACOT7, ACOT8, ACOX3,
ACP3, ACSL6, ACTMAP, ACTRT2, ADAM15, ADAM19, ADAMTS1, ADAMTS6, ADAP1, ADAR, ADAT3, ADCY6, ADGRA2, ADGRB2, ADGRE5, ADGRG1, ADGRG7, ADGRL1, ADHFE1, ADM, ADNP, ADORA2A, ADRA2A, ADRB1, AFF4,
AFTPH, AGTPBP1, AHCTF1, AHCY, AHCYL1, AHCYL2, AHNAK2, AHSA1, AHSA2P, AIMP2, AIRIM, AJUBA, AKAP10, AKIRIN1, AKIRIN2, AKR1D1, AKT1S1, ALAS1, ALDH1A2, ALDOA, ALG11, ALG14, ALKBH2, ALKBH5, ALKBH6,
ALMS1, ALX1, AMD1, AMPD2, ANAPC10, ANAPC13, ANAPC15, ANKFY1, ANKIB1, ANKRD24, ANKRD27, ANKS1A, ANO2, ANP32A, ANP32B, ANTKMT, AP1G1, AP2A1, AP2M1, AP2S1, AP3S2, AP4B1, AP4E1, AP4M1, AP5M1,
APC, APC2, APEX2, APIP, APLP1, APOC4, APOE, AQP6, AQR, ARAP1, AREG, ARF3, ARF4, ARFIP2, ARHGAP1, ARHGAP27, ARHGAP28, ARHGAP40, ARHGAP5, ARHGDIA, ARHGDIG, ARHGEF1, ARHGEF12, ARHGEF16, ARHGEF17,
ARHGEF2, ARHGEF37, ARHGEF9, ARID1A, ARID1B, ARID4B, ARID5B, ARK2N, ARL15, ARL2, ARL2-SNX15, ARL4A, ARL6IP1, ARL8B, ARMC7, ARMCX2, ARPC4, ARPC4-TTLL3, ARPC5L, ARRB1, ARRB2, ARRDC2, ARRDC3, ARTN, ARV1,
ASAH1, ASB7, ASB8, ASDURF, ASNS, ASNSD1, ASPHD1, ASXL1, ATAD1, ATAD2, ATAD2B, ATF1, ATF3, ATF5, ATF6B, ATF7, ATF7-NPFF, ATG101, ATG14, ATG3, ATG4C, ATG5, ATL2, ATN1, ATOH1,
ATOSA, ATOSB, ATP10B, ATP2B1, ATP2B4, ATP5F1B, ATP5F1D, ATP5PD, ATP5PF, ATP6V0B, ATP6V1F, ATP6V1G2, ATP6V1G2-DDX39B, ATP7B, ATP8B2, ATPAF2, ATXN1, ATXN10, ATXN1L, ATXN2, ATXN2L, ATXN7L1, ATXN7L2, ATXN7L3, AUP1,
AUTS2, AZI2, AZIN1, B3GALT4, B3GAT1, B9D1, BACH2, BAG3, BAG6, BAHCC1, BAIAP2L1, BANF1, BANP, BAP18, BARHL1, BARX2, BASP1, BAZ1B, BAZ2A, BAZ2B, BBC3, BBS4, BCAP29, BCAR1, BCAR3,
BCL2L13, BCL6, BCL9, BCL9L, BCORL1, BDH2, BDKRB2, BDP1, BEND6, BEX1, BEX3, BFAR, BFSP1, BHLHE41, BICDL1, BICRAL, BMP1, BMP2K, BMP4, BNIP3L, BOD1, BOD1L1, BOLA1, BRD10, BRD2,
BRD3OS, BRD4, BRF2, BRICD5, BRINP2, BRK1, BRMS1L, BRPF1, BRSK2, BRWD1, BSCL2, BSDC1, BSG, BTBD19, BTF3L4, BUB1B, C10orf67, C11orf71, C15orf40, C19orf25, C19orf33, C19orf44, C19orf53, C1GALT1, C1GALT1C1,
C1orf174, C1orf210, C1QTNF1, C1QTNF12, C1QTNF6, C1RL, C20orf204, C2CD5, C4orf46, C5AR1, C6orf136, C6orf89, C7orf25, C8orf44, C9orf43, CA11, CA13, CA4, CAAP1, CAB39L, CACNA1H, CACNB1, CACNB3, CACNB4, CACUL1,
CALCOCO1, CALM1, CALM2, CALM3, CALML4, CALR, CALR3, CALU, CAMK2D, CAMK2N1, CAMSAP2, CAMTA1, CAND1, CANX, CAP1, CAPG, CAPN10, CAPNS1, CAPRIN2, CAPS, CAPS2, CAPZB, CARHSP1, CARM1, CARNS1,
CASC3, CASKIN2, CASP7, CASP9, CBFA2T3, CBLL1, CBX1, CBX2, CBX3, CBX4, CBX5, CBX8, CCAR2, CCDC102A, CCDC107, CCDC121, CCDC124, CCDC127, CCDC142, CCDC146, CCDC159, CCDC163, CCDC167, CCDC169, CCDC174,
CCDC33, CCDC59, CCDC8, CCDC85B, CCDC86, CCDC87, CCDC9, CCDC90B, CCDC9B, CCN1, CCNB2, CCND2, CCND3, CCNE1, CCNI, CCNJL, CCNL2, CCNO, CCNT2, CCP110, CCR10, CCT2, CD151, CD276, CD2BP2,
CD300LG, CD55, CD8A, CDC20, CDC25A, CDC25C, CDC37, CDC40, CDC42BPA, CDC42EP1, CDC42EP4, CDC42SE1, CDC42SE2, CDC73, CDCA2, CDCA3, CDCA8, CDHR2, CDIP1, CDK12, CDK19, CDK2AP1, CDK4, CDK5RAP3, CDK6,
CDK8, CDK9, CDKL3, CDKN1B, CDKN2A, CEACAM7, CEBPA, CEBPG, CECR2, CELF1, CELF3, CELSR3, CEND1, CENPL, CENPO, CENPT, CEP104, CEP170, CEP250, CEP41, CEP63, CEP70, CFAP119, CFAP298, CFAP298-TCP10L,
CFAP68, CFAP74, CFL1, CFLAR, CHAC1, CHCHD10, CHCT1, CHD1, CHD2, CHD4, CHD8, CHD9, CHEK1, CHIC1, CHKB, CHML, CHMP4B, CHMP7, CHRNA7, CIAO2A, CIART, CIB4, CIC, CIMIP5, CIP2A,
CIPC, CIRBP, CIROP, CISD2, CKB, CKS1B, CLCF1, CLCN6, CLDN3, CLDN4, CLDN6, CLDN7, CLDND1, CLEC2D, CLINT1, CLK3, CLPB, CLPTM1, CLPX, CLTB, CLTC, CNBD2, CNEP1R1, CNIH4, CNOT4,
CNOT6L, CNOT7, CNOT8, CNOT9, CNPY1, CNPY2, CNTNAP1, CNTNAP2, COG8, COIL, COL16A1, COL1A1, COL21A1, COL24A1, COL27A1, COL4A2, COL7A1, COMMD4, COMMD9, COPE, COPS2, COPS5, COPS7A, COPS7B, COPZ1,
COQ5, COQ7, COQ8B, COTL1, COX6A1, COX7B, COX7C, COXFA4L3, CPEB1, CPEB3, CPLX2, CPNE6, CPNE8, CPSF1, CPT1C, CRAT, CRB3, CRCP, CREB3L2, CREBL2, CREBRF, CRELD1, CRIPT, CRK, CRKL,
CRTC2, CRYAB, CRYGS, CRYZL1, CSAD, CSF1, CSK, CSNK1A1, CSNK1E, CSNK1G1, CSNK1G2, CSPG4, CSPP1, CSTB, CTCFL, CTDNEP1, CTDP1, CTDSP2, CTIF, CTSC, CTSD, CTSV, CTU1, CUEDC1, CUEDC2,
CUL3, CUL4A, CUL4B, CWC25, CWF19L2, CXCL2, CXorf58, CXXC4, CYB561D2, CYB5A, CYB5B, CYB5D1, CYP1A1, CYP2S1, CYTH1, CZIB, D2HGDH, DAB1, DAB2IP, DAPK2, DARS2, DBNDD2, DBP, DCAF5, DCAF6,
DCAF8, DCAKD, DCLRE1B, DCP1A, DCP1B, DCPH1, DCTN4, DCTN6, DCTPP1, DDI2, DDN, DDX17, DDX23, DDX39A, DDX39B, DDX3X, DDX46, DDX47, DDX49, DDX50, DDX51, DDX54, DDX55, DDX59, DEDD,
DELE1, DENND11, DENND3, DENND4B, DENND5B, DENR, DERL2, DFFB, DGKA, DGKH, DHDDS, DHRS13, DHRS3, DHX34, DHX40, DHX8, DIAPH1, DICER1, DIP2A, DIP2B, DISC1, DKKL1, DLAT, DLEU1, DLG4,
DLK2, DLL3, DLX1, DMAP1, DMKN, DMTF1, DNA2, DNAAF10, DNAAF19, DNAH14, DNAH2, DNAH3, DNAI1, DNAI4, DNAI7, DNAJB12, DNAJB4, DNAJC14, DNAJC16, DNAJC27, DNTTIP1, DOC2A, DOCK11, DOCK7, DOT1L,
DPCD, DPF1, DPM3, DPP3, DPP8, DPY19L2, DPY19L4, DR1, DST, DSTN, DTL, DTWD1, DTWD2, DUS3L, DUSP1, DUSP10, DUSP13B, DUSP14, DUSP16, DUSP6, DUSP7, DUT, DVL2, DXO, DYNLT2,
DYRK1A, DYRK1B, DYRK3, DYRK4, DZANK1, DZIP3, E2F3, E2F5, E2F7, E2F8, ECSIT, EDC3, EDRF1, EEA1, EEF1A1, EEF1AKMT2, EEF1AKMT3, EEF1G, EEPD1, EFCAB5, EFCAB7, EFHB, EFHD2, EFL1, EFNA1,
EFNA3, EFTUD2, EGLN2, EGR1, EHD1, EHD2, EHMT1, EIF1, EIF1AD, EIF2AK4, EIF2B4, EIF2B5, EIF2D, EIF3B, EIF4A1, EIF4G1, EIF4G2, EIF5, EIF5A, ELAVL2, ELF1, ELL3, ELMOD2, ELOC, ELP3,
ELP5, EMC3, EMC6, EMG1, EML2, EML6, EMX2, EN2, ENC1, ENO3, ENPP3, ENPP5, ENSA, ENTPD6, ENTR1, ENTREP3, EP300, EP400, EPCAM, EPDR1, EPHA1, EPHA2, EPHB3, EPHB4, EPHX2,
EPOR, EPS15, EPS8, ERAL1, ERBB3, ERC1, ERCC1, ERCC6L2, ERF, ERH, ERLIN2, ERMAP, ERMARD, ERP44, ESCO2, ESRP1, ESRP2, ESYT1, ETF1, ETFBKMT, ETFDH, ETFRF1, ETS2, ETV4, EVI5,
EWSR1, EXOC5, EXOG, EXOSC3, EXTL3, EYA1, EZH2, F2RL1, F2RL2, FADS2, FAHD1, FAM133B, FAM13A, FAM168A, FAM185A, FAM187A, FAM193A, FAM216A, FAM222A, FAM222B, FAM227B, FAM3D, FAM53C, FAM8A1, FANCD2,
FAR2, FASTKD1, FASTKD3, FAT1, FAU, FBLIM1, FBLN1, FBN2, FBN3, FBRS, FBXL18, FBXL19, FBXL20, FBXL8, FBXO11, FBXO17, FBXO24, FBXO41, FBXO46, FBXO7, FBXW11, FCHSD2, FDXACB1, FEM1A, FEM1B,
FEN1, FER, FERRY3, FGD6, FGF21, FGFR1, FGFR1OP2, FGFR4, FHDC1, FIBP, FITM2, FIZ1, FJX1, FKBP10, FKBP8, FLII, FLNC, FLOT1, FLVCR1, FMN1, FNTA, FNTB, FOSB, FOXA1, FOXA3,
FOXD3, FOXJ1, FOXJ3, FOXN2, FOXO3, FOXP2, FOXQ1, FRAS1, FRMD5, FRS2, FRS3, FSCN1, FSTL1, FTH1, FTL, FTSJ3, FUBP1, FUBP3, FUCA2, FUS, FUT1, FUT8, FUZ, FXYD6, FYTTD1,
FZD1, G3BP2, G6PD, GABARAPL2, GABPA, GAD1, GADD45B, GALE, GALK2, GALM, GAPDH, GART, GAS6, GATA6, GATAD2B, GATB, GATC, GBA1, GDAP1L1, GDF15, GDF5, GDF9, GEMIN2, GEMIN4, GEMIN7,
GFI1B, GFM1, GGA1, GGA3, GGN, GGPS1, GID4, GIPC2, GLA, GLB1, GLCCI1, GLI1, GLI4, GLRX5, GLS, GLUL, GMNN, GMPR2, GNA13, GNAI2, GNAS, GNAT1, GNG3, GNL1, GOLGA1,
GOLGB1, GOLM2, GON4L, GON7, GOSR1, GOT1, GPBP1, GPBP1L1, GPI, GPN1, GPN3, GPNMB, GPR137, GPR156, GPR19, GPR20, GPR21, GPR3, GPR63, GPRC5A, GPRC5B, GPRC5C, GPSM3, GPX4, GRAMD1A,
GRB2, GRHL3, GRIK5, GRIN1, GRIPAP1, GRK6, GRPEL2, GRSF1, GSAP, GSE1, GSK3A, GSK3B, GSN, GSPT1, GSTA4, GSTO1, GTF2E1, GTF2H1, GTF2H4, GTF2I, GTF3C2, GTPBP1, GTPBP10, GTPBP3, GTPBP4,
GUCD1, GXYLT1, GYS1, H1-3, H2AC11, H2AC21, H2AC4, H2BC15, H2BC17, H2BC4, H2BC5, H3-3A, H3C1, H4C1, HACD2, HAGH, HAPSTR1, HAS2, HAX1, HBP1, HBS1L, HCFC1, HCFC1R1, HDAC2, HDAC3,
HDAC5, HDAC6, HDAC7, HDDC2, HDGF, HDLBP, HECTD1, HECTD2, HERC1, HERC4, HEXIM2, HIBCH, HIGD2A, HIGD2B, HINT3, HIPK3, HIPK4, HIRA, HIRIP3, HIVEP3, HLA-DMA, HM13, HMBOX1, HMG20A, HMGA1,
HMGA2, HMGB1, HMGN2, HMX3, HNMT, HNRNPA1, HNRNPA2B1, HNRNPAB, HNRNPD, HNRNPF, HNRNPH1, HNRNPH2, HNRNPH3, HNRNPK, HNRNPL, HNRNPR, HNRNPU, HNRNPUL1, HNRNPUL2, HNRNPUL2-BSCL2, HOXA10, HOXA3, HOXA4, HOXA6, HOXA9,
HOXB13, HOXB3, HOXB6, HOXB9, HOXC5, HOXD11, HOXD3, HP1BP3, HPN, HPS4, HPS5, HSD17B6, HSD3B7, HSP90B1, HSPA8, HSPA9, HSPB2, HSPB2-C11orf52, HSPBP1, HTRA2, HYAL2, HYAL3, HYKK, HYPK, IARS1,
IARS2, IDE, IDH1, IDI1, IER3, IFFO2, IFI30, IFNLR1, IFRD1, IFRD2, IFT80, IFT81, IGF2BP1, IGF2BP3, IGFBP5, IGFL4, IGHMBP2, IGSF9, IKZF4, IL23A, IL4I1, IL5, ILF3, IMP3, IMP4,
IMPA1, IMPA2, IMPDH2, ING2, ING4, ING5, INHA, INHBE, INKA2, INO80, INO80E, INPPL1, INTS1, INTS13, INTS14, INTS4, INTS9, INVS, IP6K2, IQANK1, IREB2, IRF2BP1, IRF2BPL, IRF9, IRX3,
IRX4, ISG20, ISLR2, IST1, ISYNA1, ITFG2, ITGAV, ITGB1, ITGB3BP, ITGB5, ITGB8, ITPR1, ITPRIPL2, ITSN1, JADE2, JAG1, JAKMIP2, JARID2, JCAD, JMJD8, JOSD2, JPT1, JRK, JUN, JUP,
KANK2, KANSL1, KANSL2, KAT2B, KAT5, KAT6A, KAT6B, KAZALD1, KBTBD2, KBTBD4, KBTBD6, KBTBD8, KCND1, KCNH2, KCNIP2, KCNJ5-AS1, KCNQ2, KCTD10, KCTD13, KCTD15, KCTD2, KCTD21, KCTD9, KDM1A, KDM2B,
KDM3A, KDM3B, KDM4A, KDM4C, KDM5C, KDM6B, KDM8, KHDC4, KHDRBS1, KIAA0319L, KIAA1191, KIAA1217, KIAA1549, KIAA1671, KIF16B, KIF18B, KIRREL1, KLC1, KLF16, KLF6, KLHDC3, KLHDC8B, KLHDC9, KLHL12, KLHL20,
KLHL26, KLHL27, KLHL5, KLHL7, KLHL9, KLRG1, KMT2A, KMT2B, KMT2C, KMT5C, KNL1, KNTC1, KPNA1, KPNA2, KPNB1, KPTN, KRAS, KREMEN1, KRT19, KRT7, KRT75, KRT8, KRT80, KRTCAP2, L3MBTL2,
L3MBTL3, LACTB, LAMA3, LAMP1, LAMTOR2, LAMTOR4, LARGE1, LARGE2, LARP1, LARP7, LARS1, LASP1, LBX1, LCORL, LDB3, LDHB, LEF1, LEMD1, LENG1, LETM2, LFNG, LGALS1, LGI4, LGR6, LHX1,
LHX4, LIG1, LIMA1, LIMCH1, LIN7C, LINC02961, LINS1, LIPG, LIPT1, LMAN2, LMBR1, LMNA, LMNTD2, LMO7, LMTK3, LNPEP, LONRF3, LOXL2, LPCAT4, LPP, LPXN, LRCH4, LRIF1, LRIG1, LRP10,
LRP6, LRP8, LRRC23, LRRD1, LRTOMT, LRWD1, LSM14B, LSM8, LSR, LTA4H, LTBP4, LTN1, LUC7L3, LY6G5C, LYPLAL1, LZTS2, M6PR, MACC1, MACF1, MAD2L1BP, MAF1, MAFB, MAGED2, MAGIX, MAMSTR,
MAN1A2, MAN2C1, MANBA, MAP1B, MAP1LC3B, MAP2K1, MAP2K2, MAP2K3, MAP2K6, MAP3K10, MAP3K12, MAP3K3, MAP3K9, MAP7D1, MAPK1IP1L, MAPK3, MAPKBP1, MARCHF5, MARCHF6, MARCHF7, MARCHF8, MARCHF9, MARCKS, MARCOL, MARK2,
MARK4, MARS1, MARVELD2, MATR3, MBD2, MBD5, MBD6, MBIP, MBLAC2, MC1R, MCC, MCM7, MCOLN1, MDH1, MDK, MDM2, MDM4, ME1, MEA1, MED13, MED18, MED19, MED23, MED24, MED29,
MED4, MED6, MEF2C, MEGF10, MEGF8, MEIS2, MEMO1, MEPCE, MET, METTL15, METTL16, METTL25, METTL27, METTL9, MEX3B, MFAP4, MFSD1, MFSD8, MGAT1, MICALL1, MICU1, MIDN, MIR9-1HG, MIS12, MISP,
MLEC, MLF2, MLLT10, MLLT6, MMACHC, MMADHC, MMP11, MND1, MNT, MOB1A, MOB4, MORF4L1, MOV10, MPC2, MPHOSPH9, MPND, MPPE1, MPV17, MRC2, MRM1, MRO, MRPL11, MRPL21, MRPL24, MRPL38,
MRPL39, MRPL42, MRPL45, MRPL46, MRPL48, MRPL49, MRPL51, MRPL58, MRPS11, MRPS12, MRPS16, MRPS17, MRPS23, MRPS27, MRPS31, MSH2, MSL1, MSL2, MSRB2, MST1R, MT-CO1, MT-CYB, MT-ND4, MT-ND6, MTA3,
MTERF1, MTF1, MTF2, MTHFR, MTMR11, MTMR4, MTRFR, MTRR, MTTP, MTX1, MUC1, MUS81, MVK, MX1, MXI1, MXRA8, MYCBP2, MYCL, MYCN, MYEF2, MYH10, MYH9, MYL6B, MYLIP, MYO15A,
MYO15B, MYO18A, MYO19, MYO1B, MYO1C, MZB1, MZF1, NAA38, NAA80, NAB2, NAGK, NAGLU, NAV2, NBN, NBPF1, NCAM1, NCAPD2, NCAPD3, NCBP1, NCDN, NCLN, NCOA1, NCOA3, NCOA7, NCOR2,
NDRG2, NDST1, NDUFA12, NDUFA6, NDUFAF1, NDUFAF6, NDUFB2, NDUFB7, NDUFS2, NDUFS3, NDUFS7, NEDD8, NEDD8-MDP1, NEK5, NELFE, NEMP1, NEO1, NEURL4, NEUROG1, NEUROG3, NEXN, NF1, NFAT5, NFATC2, NFATC4,
NFE2, NFE2L2, NFIA, NFIC, NFKB2, NFKBIA, NFKBID, NFKBIL1, NFRKB, NFU1, NFX1, NFYC, NIBAN2, NID1, NIP7, NIPSNAP1, NIPSNAP2, NKIRAS1, NKTR, NKX2-1, NLE1, NLGN1, NLGN2, NLN, NME1,
NME2, NME6, NMT1, NOB1, NOC4L, NOG, NOL11, NOL4, NOL4L, NONO, NOP10, NOP16, NOP2, NOS1AP, NOS3, NOSIP, NPAS1, NPAS3, NPDC1, NPHS1, NPLOC4, NPM1, NPRL2, NPTN, NPTX1,
NQO1, NR1D2, NR1H2, NR2F1, NR4A2, NR5A1, NRCAM, NRDC, NRP1, NSD1, NSG2, NSL1, NSMF, NT5DC2, NTF3, NTPCR, NUB1, NUBP1, NUCB2, NUDT17, NUDT3, NUMA1, NUP155, NUP210, NUP214,
NUP42, NUP43, NUP54, NUP62, NUP88, NUTF2, NUTM1, NYAP1, OAZ1, OAZ2, OBSL1, OCIAD1, OCLN, ODAD3, ODR4, OGA, OGDH, OGFOD2, OLIG2, OMA1, OPN3, OPRL1, ORAI3, ORC2, ORC4,
ORMDL3, OSBP2, OSBPL10, OSBPL9, OSER1, OTUB1, P3H4, P4HTM, PACRG, PACRGL, PACSIN3, PAFAH1B2, PAFAH1B3, PAFAH2, PAIP1, PAIP2B, PAK1, PAK4, PALS1, PAN2, PANK1, PANK2, PAQR9, PARN, PARP16,
PARP3, PARP8, PARS2, PAXBP1, PBLD, PBX1, PBX2, PCBD2, PCBP1, PCBP2, PCBP4, PCDH1, PCF11, PCGF2, PCID2, PCK2, PCLAF, PCOLCE, PDCD10, PDCD4, PDCD6, PDE4A, PDE4D, PDE6D, PDE8A,
PDE9A, PDGFB, PDGFC, PDIA3, PDLIM7, PDRG1, PDXDC1, PDZD8, PEA15, PEAK1, PEG10, PELI3, PER1, PES1, PET100, PEX10, PEX11A, PEX16, PEX39, PEX5, PFKFB3, PFKFB4, PFKM, PGAP1, PGCKA1,
PGM2L1, PHB2, PHF12, PHF13, PHF14, PHF21A, PHF21B, PHF23, PHF3, PHLDB1, PHLPP1, PHTF2, PI4KB, PIAS1, PICALM, PIDD1, PIGF, PIGK, PIGM, PIGP, PIGW, PIK3AP1, PIK3C3, PIK3R3, PIM1,
PIM2, PIMREG, PIP4K2C, PIP4P1, PIP5KL1, PIPOX, PITX1, PITX2, PJA2, PKIB, PKM, PLAUR, PLCD1, PLCD3, PLCG2, PLD3, PLEC, PLEKHA5, PLEKHG2, PLEKHH3, PLEKHJ1, PLEKHO1, PLGRKT, PLK1, PLOD3,
PLSCR4, PLXDC1, PLXNA2, PLXNB1, PM20D2, PMEL, PMF1, PMM1, PMPCA, PMPCB, PMS2, PNCK, PNISR, PNKP, PNO1, PNPLA6, PNPLA8, PNRC1, PODNL1, POFUT2, POGZ, POLB, POLD4, POLDIP3, POLE,
POLE3, POLE4, POLG, POLL, POLQ, POLR1C, POLR2A, POLR2I, POLR3B, POLR3D, POLR3F, POLR3G, POLR3H, POLR3K, POM121, POP7, POU2F1, POU2F2, POU6F1, PPARGC1B, PPCDC, PPIE, PPIG, PPM1A, PPM1D,
PPM1F, PPM1H, PPM1J, PPM1N, PPP1R12B, PPP1R12C, PPP1R13B, PPP1R14B, PPP1R18, PPP1R3D, PPP2CA, PPP2CB, PPP2R3C, PPP2R5A, PPP2R5B, PPP3CA, PPP4R2, PPT2, PRAME, PRCC, PRDM8, PRDX4, PRDX5, PRELID1, PRICKLE4,
PRIM1, PRIM2, PRKCE, PRKCSH, PRKN, PRLR, PRM3, PRMT1, PRMT3, PRMT5, PRND, PROCR, PRORP, PRPF31, PRPF6, PRPSAP2, PRR14, PRR3, PRR36, PRRC2B, PRRG2, PRRT1, PSCA, PSD2, PSMA4,
PSMB3, PSMB9, PSMC5, PSMD3, PSMD4, PSMG4, PSRC1, PTEN, PTGES3, PTK6, PTK7, PTMA, PTPA, PTPN11, PTPN21, PTPN23, PTPN4, PTPN9, PTPRA, PTPRB, PTPRF, PTPRG, PTPRN, PTPRU, PTRHD1,
PUM1, PUM2, PURA, PWWP3A, PXMP2, PXN, PYROXD2, QKI, RAB10, RAB11A, RAB11B, RAB13, RAB1A, RAB27A, RAB29, RAB2B, RAB37, RAB3D, RAB40C, RAB5A, RAB5B, RAB5IF, RABAC1, RABGAP1, RABGEF1,
RABL3, RAD23B, RAD50, RAD51AP1, RAD52, RAD9A, RAET1E, RAG1, RAI1, RALB, RALBP1, RALGAPA2, RANBP1, RANBP10, RANGAP1, RAP2C, RAPH1, RARA, RARS1, RASGRP4, RASSF5, RASSF7, RB1CC1, RBBP4, RBBP5,
RBBP7, RBFOX2, RBIS, RBL1, RBM14, RBM38, RBM39, RBM4, RBM42, RBM7, RCAN2, RCBTB2, RCC1, RCC2, RCHY1, RCOR1, RCOR3, RDM1, REEP2, REEP4, REG4, REP15, REPIN1, REV1, REV3L,
RFC2, RFT1, RFX5, RGL2, RGMB, RGS19, RGS9BP, RHBDD1, RHBDD3, RHOA, RHOB, RHOBTB3, RHOC, RHOF, RIC8B, RIIAD1, RING1, RINT1, RITA1, RLF, RMI1, RMND1, RMND5B, RNF11, RNF111,
RNF130, RNF138, RNF141, RNF168, RNF182, RNF24, RNF26, RNF40, RNF43, RNPS1, ROR1, RPA2, RPAIN, RPGR, RPL10A, RPL13A, RPL15, RPL18, RPL21, RPL22, RPL22L1, RPL23A, RPL27, RPL3, RPL32,
RPL36, RPL4, RPL5, RPL6, RPLP0, RPLP1, RPLP2, RPN1, RPP38, RPRD2, RPS12, RPS13, RPS14, RPS15, RPS16, RPS17, RPS19, RPS19BP1, RPS20, RPS26, RPS27, RPS3, RPS5, RPS6KA1, RPS6KC1,
RPTOR, RPUSD2, RRAGC, RRM2, RRM2B, RRP36, RRP9, RSBN1L, RSPH3, RSRC1, RSRC2, RSRP1, RTCB, RTN2, RTN4, RUBCN, RUNDC3A, RUNX2, RUVBL2, S100A14, S100A2, S100A6, S1PR5, SAE1, SALL1,
SAMD11, SAMD13, SARS2, SART1, SASS6, SAT1, SATB2, SAV1, SAXO2, SBNO1, SCAF1, SCAF11, SCAF8, SCAMP2, SCAMP3, SCAMP4, SCAND1, SCD, SCN1B, SCN3B, SCN4B, SCNM1, SCRN2, SCYL3, SDE2,
SDHA, SDR39U1, SDSL, SEC22C, SEC24C, SELENBP1, SELENOF, SELENOM, SELENOW, SEMA3C, SEMA4A, SEMA4B, SEMA4C, SEMA5B, SEMA6A, SEMA6D, SENP1, SENP6, SEPHS1, SEPSECS, SEPTIN1, SEPTIN2, SEPTIN7, SEPTIN9, SERF2,
SERINC4, SERPINI1, SERTAD3, SET, SETD2, SETD4, SETD5, SETDB1, SETDB2, SF1, SF3A2, SF3A3, SF3B4, SF3B5, SF3B6, SFR1, SFT2D1, SGCE, SGK1, SH2B1, SH2B3, SH2D2A, SH2D5, SH2D6, SH3GL1,
SH3RF2, SHARPIN, SHC1, SHH, SHKBP1, SHLD3, SHMT2, SHOC1, SIAH2, SIL1, SIN3A, SIRT5, SIX1, SIX5, SKIC2, SKIDA1, SKIL, SLBP, SLC12A9, SLC16A1, SLC16A2, SLC16A3, SLC24A1, SLC25A12, SLC25A17,
SLC25A19, SLC25A23, SLC25A29, SLC25A37, SLC25A38, SLC25A45, SLC27A3, SLC29A2, SLC30A1, SLC35A5, SLC35E4, SLC35G1, SLC38A1, SLC38A2, SLC38A9, SLC39A1, SLC39A11, SLC39A14, SLC39A8, SLC39A9, SLC3A2, SLC44A1, SLC44A2, SLC45A4, SLC4A2,
SLC4A8, SLC50A1, SLC61A1, SLC6A15, SLC6A6, SLC6A8, SLC7A10, SLC7A7, SLC8A2, SLC9A1, SLC9A6, SLC9A7, SLCO2A1, SLFN5, SMAD6, SMAD7, SMAP1, SMAP2, SMARCC2, SMARCD2, SMC3, SMC4, SMG1, SMG7, SMG8,
SMG9, SMIM14, SMIM15, SMIM20, SMIM29, SMO, SMPD1, SNAP29, SNAP47, SNAPC5, SNF8, SNRNP25, SNRNP27, SNRPC, SNRPD3, SNRPE, SNTB2, SNUPN, SNX1, SNX16, SNX17, SOCS2, SOCS4, SOCS5, SOHLH2,
SORBS3, SP1, SP2, SP4, SP7, SPA17, SPAG17, SPAG7, SPATA20, SPATS2, SPECC1, SPECC1L, SPG11, SPHK2, SPIDR, SPOP, SPPL2A, SPRED1, SPRED3, SPRY1, SPRY3, SPRY4, SPRYD3, SPRYD7, SPTAN1,
SPTBN4, SRC, SRCAP, SREBF2, SREK1, SRF, SRGAP1, SRP72, SRRD, SRRM2, SRRT, SRSF1, SRSF10, SRSF11, SRSF12, SRSF3, SRSF4, SRSF5, SS18, SSBP1, SSBP2, SSBP3, SSC5D, SSH2, ST3GAL1,
ST3GAL2, ST3GAL5, ST6GALNAC2, STAG2, STAMBP, STAP2, STAT3, STAT6, STC2, STEAP2, STIM1, STK17A, STK35, STMN1, STMN3, STON1, STOX1, STPG1, STRA6, STRADB, STT3B, STX16, STX16-NPEPL1, STX18, STX5,
STXBP1, STXBP3, STYK1, SUDS3, SULF2, SUMF2, SUMO2, SUPT3H, SUPT4H1, SURF6, SUSD4, SUZ12, SVBP, SVOP, SYCN, SYDE2, SYMPK, SYNCRIP, SYNGAP1, SYNGR2, SYNGR3, SYNJ1, SYS1, SYS1-DBNDD2, SYT17,
SYT3, SYTL1, SZRD1, TAB1, TAB2, TACC2, TADA3, TAF8, TAGLN2, TAMALIN, TAOK1, TAP1, TAP2, TAPBPL, TARBP2, TARDBP, TARS1, TASOR2, TATDN3, TBC1D14, TBC1D17, TBC1D22A, TBC1D22B, TBC1D23, TBC1D25,
TBC1D31, TBC1D4, TBC1D9, TBCB, TBCC, TBKBP1, TBL1X, TBL1XR1, TBL3, TBPL1, TBXA2R, TCF12, TCF25, TCF3, TCP11L2, TCTA, TCTN3, TDH, TEAD2, TECPR2, TEDC1, TEF, TESMIN, TEX10, TEX22,
TEX48, TFAM, TFPT, TGFBR3, TGIF1, THAP1, THAP11, THAP2, THAP6, THAP8, THBS3, THOC6, THRA, THRAP3, THSD4, THTPA, TIAM2, TICAM2, TIGAR, TIMM10B, TIMP1, TINF2, TIPARP, TIPE2, TIPIN,
TJP3, TLCD1, TLE1, TLE2, TLE3, TLE5, TLE6, TLK1, TLK2, TLL2, TM2D3, TMCC2, TMCO1, TMCO6, TMED7, TMEM101, TMEM106C, TMEM107, TMEM115, TMEM117, TMEM123, TMEM141, TMEM14B, TMEM181, TMEM184A,
TMEM187, TMEM200B, TMEM209, TMEM217, TMEM219, TMEM238L, TMEM242, TMEM253, TMEM256, TMEM256-PLSCR3, TMEM258, TMEM263, TMEM265, TMEM266, TMEM267, TMEM35B, TMEM39A, TMEM44, TMEM60, TMEM62, TMEM65, TMEM69, TMEM70, TMEM74B, TMEM82,
TMEM88, TMEM91, TMLHE, TMPO, TMPPE, TMT1B, TMTC1, TMTC2, TMTC4, TMX2, TNFAIP3, TNFAIP8, TNFRSF8, TNIK, TNIP1, TNK2, TNNT1, TNPO2, TNPO3, TNRC18, TNRC6A, TNRC6B, TNS2, TOB1, TOMM22,
TOR4A, TOX4, TP53, TP53BP1, TP53BP2, TP53I11, TP53TG5, TPH2, TPM1, TPM4, TPR, TPX2, TRA2A, TRA2B, TRABD2A, TRADD, TRAF4, TRAJ7, TRAK2, TRAPPC13, TRAPPC3, TRAPPC9, TRERF1, TRIAP1, TRIB1,
TRIB3, TRIM11, TRIM15, TRIM23, TRIM24, TRIM25, TRIM4, TRIM46, TRIM56, TRIP11, TRIP6, TRMO, TRMT10A, TRMT112, TRMT13, TRMT2A, TRMT61A, TSC1, TSC22D1, TSC22D4, TSFM, TSGA10, TSHZ3, TSLIG1, TSNAXIP1,
TSPAN10, TSPAN2, TSPAN31, TSPAN4, TSPAN8, TSR1, TSSK3, TSTD2, TTBK2, TTC13, TTC32, TTC39A, TTC5, TTC6, TTC9C, TTI2, TTK, TTYH1, TUBA1B, TUBA1C, TUBB2A, TUBB2B, TUBB4A, TUBG2, TVP23B,
TXLNB, TXNDC12, TXNDC15, TXNIP, TXNL1, TXNRD1, TYMP, TYRO3, TYSND1, TZMP1, U2AF2, U2SURP, UACA, UBA1, UBA2, UBAP1, UBAP2, UBB, UBC, UBE2B, UBE2D3, UBE2E1, UBE2H, UBE2J2, UBE2L3,
UBE2L6, UBE2M, UBE2Q1, UBE2W, UBE3B, UBE4B, UBL7, UBQLN1, UBQLN4, UBXN2A, UBXN7, UGP2, UHRF1, UIMC1, UNC13D, UNC45A, UNC5C, UNK, UNKL, UPF2, UPK2, UQCC5, UQCC6, UQCR10, UQCRQ,
URM1, USE1, USO1, USP22, USP30, USP32, USP34, USP35, USP36, USP37, USP43, USP44, USP47, USP48, USP49, USP5, USP9X, USPL1, UTP18, UTP25, VAMP1, VAMP2, VAMP7, VARS2, VASP,
VAX2, VCL, VCPIP1, VDAC2, VEGFA, VIM, VIPAS39, VIRMA, VMA22, VPS11, VPS25, VPS26B, VPS37A, VPS41, VPS51, VSNL1, VTA1, VWA7, WASF1, WASL, WBP1L, WDHD1, WDPCP, WDR13, WDR36,
WDR37, WDR38, WDR5, WDR59, WDR62, WDR93, WEE1, WFDC3, WHR1, WNK1, WNT2B, WNT9B, WRAP53, WSB2, WTIP, XAB2, XIAP, XPNPEP3, XRCC1, XRCC2, XRN1, XXYLT1, YAP1, YARS1, YARS2,
YBX1, YBX3, YES1, YIPF3, YJU2, YPEL3, YTHDC1, YTHDF2, YWHAE, YWHAG, YWHAH, ZACN, ZBED6, ZBTB17, ZBTB26, ZBTB37, ZBTB4, ZBTB7A, ZBTB7B, ZC3H10, ZC3H11A, ZC3H12A, ZC3H14, ZC3H15, ZC3H4,
ZC3HAV1, ZCCHC9, ZCWPW1, ZCWPW2, ZDHHC17, ZER1, ZFAND3, ZFAND6, ZFAT, ZFC3H1, ZFHX2, ZFP1, ZFP14, ZFP30, ZFP36, ZFP36L1, ZFP62, ZFP91, ZFP91-CNTF, ZFPM1, ZFYVE1, ZGRF1, ZIC2, ZKSCAN5, ZMAT1,
ZMAT5, ZMIZ1, ZMPSTE24, ZMYM3, ZNF133, ZNF143, ZNF146, ZNF184, ZNF185, ZNF217, ZNF219, ZNF221, ZNF227, ZNF24, ZNF250, ZNF260, ZNF280D, ZNF292, ZNF3, ZNF317, ZNF345, ZNF382, ZNF384, ZNF385A, ZNF398,
ZNF408, ZNF429, ZNF440, ZNF444, ZNF461, ZNF488, ZNF503, ZNF524, ZNF564, ZNF565, ZNF574, ZNF575, ZNF585B, ZNF589, ZNF608, ZNF616, ZNF639, ZNF644, ZNF653, ZNF687, ZNF688, ZNF70, ZNF700, ZNF703, ZNF709,
ZNF740, ZNF76, ZNF775, ZNF787, ZNF790, ZNF792, ZNF799, ZNF8, ZNF821, ZNF860, ZNF862, ZNHIT1, ZNHIT3, ZNRF1, ZRANB3, ZSCAN2, ZSCAN30, ZSCAN9, ZSWIM3, ZSWIM9, ZWILCH, ZYX

Transcription factor: ZNF281 (zinc finger protein 281)
